Pancreas_Fukushima04_23genes
Homo sapiens, GeneSigDB

Table 5. Selected overexpressed genes in 'ovarian-type' stroma a Mann–Whitney test

Tissue: Pancreas
Study organism: Human
Platform: affy_U133A
Source paper: PMID 15489895, Table51

Genes (23):
ACTA2, ANGPT2, BDNF, CDKN2C, CHL1, COL15A1, EDNRB, ESR1, FGF2, HEPH, LAMA4, MCTS1, MYH11, NET1, NID2, NRCAM, OGN, SERPINI1, SFRP1, STAR, VWF, WNT2B, ZFPM2
